cfa-miR-802
Canis lupus familiaris, miRDB v6.0

Method: targets predicted by MirTarget, scored from 50 to 100; a score above 80 is most likely real

Predicted targets, score 80 to 90 (50):
INTU, PTAR1, ZBTB11, DCBLD2, QSER1, CFAP58, CSE1L, NEXMIF, PHF8, SLC41A1, EHF, CDADC1, SNTB1, AMMECR1, PBK, CPD, GCLC, XPNPEP3, RRAGA, ARHGAP26, SEC62, SOCS2, ADGRL4, PARP14, ELAVL2,
EXOSC3, UFC1, RIOK2, HS3ST1, CDH20, MMD, GADD45B, RRN3, FAT4, DAPK2, NCEH1, PSPC1, ACADSB, IKZF5, LIMD1, SECISBP2L, RICTOR, AGRN, FBXO4, PRKAR1A, ALKBH8, NMB, CCNG2, KPNA1, PAIP1

Predicted targets, score 90 to 100 (15):
TMED5, CALM2, AGTR1, KCNAB1, ABHD18, ARPP19, LINGO2, CASC3, ZNF518A, PSMD2, BTF3L4, OTOGL, ADAMTS1, C37H2orf69, TSHR

Transcript models since retired from RefSeq, score 80 or more (87):
XM_005620366, XM_005623589, XM_003431802, XM_014121432, XM_014117117, XM_014107174, XM_005638119, XM_014117802, XM_539151, XM_531905, XM_005627812, XM_005640103, XM_005635151, XM_014119725, XM_005631139, XM_014113128, XM_005633878, XM_545071, XM_862860, XM_005626681, XM_005620360, XM_005626685, XM_005638121, XM_014117799, XM_014117805,
XM_005631118, XM_014117800, XM_014117797, XM_014119724, XM_014112609, XM_005638156, XM_005635150, XM_014118897, XM_014113103, XM_014118510, XM_014111856, XM_014106832, XM_541237, XM_005638118, XM_014121521, XM_005635278, XM_014111857, XM_014117801, XM_014113102, XM_005628806, XM_005641507, XM_005626679, XM_014113451, XM_005626700, XM_005620359,
XM_014117803, XM_005634604, XM_014109244, XM_005620365, XM_849730, XM_014119448, XM_535908, XM_005615634, XM_005626687, XM_005635148, XM_005631991, XM_014110799, XM_541265, XM_014109555, XM_544702, XM_005615633, XM_014108337, XM_014117806, XM_014117804, XM_014119450, XM_014113126, XM_005629223, XM_005641551, XM_546689, XM_014113124,
XM_005638120, XM_005641552, XM_014113759, XM_014106525, XM_005640796, XM_014117351, XM_014110243, XM_014110163, XM_014113101, XM_005615816, XM_005623182, XM_014108094
